GOCC_NUCLEOCYTOPLASMIC_TRANSPORT_COMPLEX
Mus musculus, MSigDB 2026.2.Mm, GO cellular component

nucleocytoplasmic transport complex

Exact source: GO:0031074

Members (13):
1700009N14Rik Kpna1 Kpna2 Kpna3 Kpna4 Kpna6 Kpna7 Kpnb1 Mybbp1a Ran Rasl2-9 Snupn Xpo5
